Organism: Homo sapiens
Source: Harmonizome dataset DisGeNET Gene-Disease Associations
Set type: disease
Association: gene-disease associations curated from genetic association studies
Measurement: genetic association by data aggregation from genome-wide association and other genetic association studies

Genes (9):
POSTN, ZNF248, CYSLTR1, CD14, RNASE3, CCL5, SCGB1A1, TLR4, TLR6

Set: Late Onset Asthma
Link: https://www.disgenet.org/browser/0/1/0/C0264413
